endoplasmic reticulum calcium ion homeostasis
Homo sapiens, Harmonizome dataset GO Biological Process Annotations

Any process involved in the maintenance of an internal steady state of calcium ions within the endoplasmic reticulum of a cell or between the endoplasmic reticulum and its surroundings. (Gene Ontology, GO_0032469)

Link: http://amigo.geneontology.org/amigo/term/GO:0032469
Set type: biological process
Association: gene-biological process associations from curated gene annotations
Measurement: association by literature curation

Genes (19):
- ATP2A1 (ATPase sarcoplasmic/endoplasmic reticulum Ca2+ transporting 1)
- ITPR1 (inositol 1,4,5-trisphosphate receptor type 1)
- TGM2 (transglutaminase 2)
- BCAP31 (B cell receptor associated protein 31)
- BAK1 (BCL2 antagonist/killer 1)
- BAX (BCL2 associated X, apoptosis regulator)
- PSEN2 (presenilin 2)
- FIS1 (fission, mitochondrial 1)
- PSEN1 (presenilin 1)
- TMBIM6 (transmembrane BAX inhibitor motif containing 6)
- GRINA (glutamate ionotropic receptor NMDA type subunit associated protein 1)
- CAMK2D (calcium/calmodulin dependent protein kinase II delta)
- PML (PML nuclear body scaffold)
- HERPUD1 (homocysteine inducible ER protein with ubiquitin like domain 1)
- BCL2 (BCL2 apoptosis regulator)
- RAP1GDS1 (Rap1 GTPase-GDP dissociation stimulator 1)
- ATP2A2 (ATPase sarcoplasmic/endoplasmic reticulum Ca2+ transporting 2)
- APP (amyloid beta precursor protein)
- WFS1 (wolframin ER transmembrane glycoprotein)
